Transcription factor: ZKSCAN4 (zinc finger with KRAB and SCAN domains 4)
Species: Homo sapiens
Database: ChEA3 tissue library, colon
Content: genes co-expressed with the factor in samples of this tissue

Co-expressed genes (300):
SMG8, NKRF, HSF2, ADNP2, ZBTB6, ZNF184, ZNF263, ATP6V1E2, DDX28, RPL6, DHX9, YRDC, CBX8, TMEM81, ZNF597, CRKL, ZNF670, FOXD1, EID2, RBAK, ZSCAN21, OVGP1, MED26, RRN3, RANBP6,
ZNF416, ADO, RSL1D1, ZBTB11, RPUSD2, THAP12, SLC18B1, UBFD1, ULBP3, MIEF1, ERCC6L, PLD6, TMX2P1, CDC25A, RPL5, SUPV3L1, AL022067.1, DBIL5P, WDCP, ZNF77, TCEA1P4, RPL26, PPP4R2, CCSAP, POLR2B,
NUP50, ZNF689, EXOC8, HASPIN, RPS7, RPS3A, TBCC, KLHL15, FASTKD5, DYNC1LI1, TRIT1, EPOP, FBXO5, EIF3D, SLC39A6, ALKBH8, TIGD3, MTPN, AFG2B, NSMCE3, ATP6V1H, GCC1, YY1, GTF3C4, KTI12,
RPL4, FBXO45, RNF4, RPL32P29, ZBTB14, ABCE1, CSNK2A2, DNAJC25-GNG10, RBM27, ZNF146, ZBTB2, ZNF317, RPL30, ZNF830, ZNF24, PIP5K1A, PPP2CA, GPR75, SOCS7, RPL19, MEX3C, RPL7, MIS12, RPS17, TTC27,
ETF1, ZNF324, AC083899.3, ILF2, CCDC121, ZNF35, TOPORS, SIRT1, TAF5, ZNF443, EIF2S1, CCT6A2P, RBM18, RPL37A, CAMSAP1, DNA2, IL27RA, MAP2K1, EEF1B2, SNIP1, SET, SPATA31H1, DIS3, KDM1A, YBX1,
LRRC39, ASF1A, RPL22L1, ZFP1, NIPA1, TCP1, POLG2, NKIRAS1, EEF1A1, IRF2BP1, RPS15A, CDK5R1, NRDC, PHF13, RBBP5, YWHAG, ZNF367, CNTF, RPS10-NUDT3, SDE2, ABCA11P, GATC, PITHD1, MRM2, ZC3H15,
PCGF6, QSOX2, RPL12, RP11-723O4.6, RPS12, RPS18, WIPI2, ESF1, VBP1, RLF, TIMM17A, TRIM37, UTP18, TMEM38B, TGS1, PLK4, NUP133, TRMT61B, FAM53A, TXNL4A, ZSCAN32, SMU1, RHOQP1, MASTL, EIF4B,
MRM3, CCT2, KBTBD7, FKBPL, ERH, DNAJA2, AC125232.1, PPIL4, PPT1, RBM12, CCDC43, DDX21, TCFL5, H2AZ2, DLGAP5, ATMIN, RPA1, MEX3D, EIF3E, MATCAP2, BRPF1, UQCC4, INO80, CCT4, ZNF616,
SMIM13, RPL24, BICD2, RTN4R, RACGAP1, DNAJC8, DCLRE1A, AC007279.2, FANCM, YTHDF1, PPAT, CDYL, FBXO33, ZIC5, KMT5A, TAF4B, HSPA4, MIS18A, C4orf46, PRDX1, MSTO2P, AHCTF1, BZW1P2, AC004381.6, ZNF204P,
DBF4, CDR2, IPO5, USP1, UCP3, PRPS1P2, XRN2, MCM2, AASDH, ZNF79, RPS27A, PMS2CL, ELOA, PRPF4, RNF40, DDN, PRX, PPP2R5D, COPRS, ZSCAN12P1, RPS2, RP11-849F2.7, POLR2C, CBARP, CCT8,
METAP2, RP11-1035H13.3, POLR1B, TXNRD3, G3BP2, SRSF1, AC016831.6, PALS2, ZNF202, ELAC2, PRPSAP2, HBS1L, TWNK, HTATSF1, KYAT1, ZNF286A, RP11-598P20.3, UNC5A, SNRNP48, NCAPG2, CSNK2A1, ZBTB39, RRP1B, YWHAQ, USP39,
RPL15, XPO1, RPSA, ZNF473, CBFB, CNBP, EXOSC9, TNPO3, ZCCHC3, MINAR1, TEX10, TSN, SLBP, CUL3, SLC7A6, KCNT1, GID8, WDR75, ARPP19, RFC1, NOXRED1, TFAM, WDHD1, ALKBH5, RP11-320L11.2
